Organism: Bos taurus
Source: Gene Ontology annotations
Aspect: biological process
Evidence codes: IBA biological aspect of ancestor

Genes annotated directly (1):
- PCF11 (PCF11 cleavage and polyadenylation factor subunit): involved in, IBA

GO term: termination of RNA polymerase II transcription, poly(A)-coupled
An RNA polymerase II transcription termination process in which cleavage and polyadenylylation of the mRNA 3' end are coupled to transcription termination.
Identifier: GO:0030846
Parent terms: is a termination of RNA polymerase II transcription
